Transcription factor: ARID2 (AT-rich interaction domain 2)
Species: Homo sapiens
Database: ChEA3, ReMap ChIP-seq library
Content: genes near the strongest ChIP-seq peaks of the factor, merged over experiments

Putative targets (1453):
CIRBP CIRBP-AS1 MIDN FAM174C ATP5F1D AFP CBARP MALAT1 LBX2-AS1 LBX2 EFNA2 PCGF1 LINC01270 TLX2 CCDC142 TTC31 ASPSCR1 NEAT1 SLC39A14 NOTUM LINC01770 VWA1 HLF MRPL53 MIR4530
CMIP USP3 PLEKHG2 TMEM278 ROCK2 ZFP36 SMAD7 ALB TUBB3 RHOF SEMA3B SEMA3B-AS1 UPK2 ANKRD65 LINC01089 CD7 MRFAP1L1 BCL9L TRIM41 SETD1B MIR4638 MIR612 ZBTB7A LINC01977 DQX1
SECTM1 MOGS MIR6872 BLOC1S4 CBX4 TCEA2 HMGN4 SOX18 MLLT10 LRRC45 S100P MIR3128 RPS21 ZFP36L1 CENPX TRIM7 SKIDA1 LAMA5 MIR3646 LINC01970 ABALON TRIM71 MYADML2 LSMEM2 MIR21
LINC02481 HTRA2 CCN2 DSP ERF RNU6-450P MIR6787 AUP1 BCL2L1 PYCR1 MILIP MAFG CEBPA RN7SL688P MIR1469 MC1R SKI IRF2BPL CEBPA-DT DHRS2 CBX8 EXOC3L4 CSNK1D GPT MIR4492
FGL1 KLF16 DUSP1 WBP1 FAAP20 IFRD2 HES1 PPP1R16A HNRNPF PER1 TRA2B FOXH1 MRPL20 SNORD96A LINC02288 SNORD95 H2AX PELATON NAA80 HYAL3 HNF4A-AS1 RN7SL657P EHD1 LINC01637 ADM
MIR6883 PCM1 SIRT7 FOXQ1 LZTS2 ZFTRAF1 KIFC2 MIR192 MIR194-2 IER2 STX10 EML4 C2CD2L JPH4 AXIN2 SLC33A2 MIR194-2HG SLC38A2 FTH1 ZNRF1 INO80B-WBP1 ZMIZ1 INO80B SLC37A4 LINC01962
CIC NR2F2-AS1 WDR59 FOSB AMPD3 ZMIZ1-AS1 VAMP2 SNORD17 TONSL DUSP6 SLC16A3 ELL2 PCIF1 ZMYND8 SNORD22 SNORD30 MGME1 SNX5 SNORD28 CEBPB SDC4 SNORD27 CEBPB-AS1 SNORD26 GSK3A
SNORD25 APOC3 SNHG1 SLC3A2 CD248 RACK1 HMBS SS18L1 SNORD3J NOL4L-DT CCNL2 PSMA7 PNPLA2 FGFR3 IRF2BP2 H4C11 NR2F2 CRACR2B LINC01271 FN1 PIM3 FOXF2-DT RAC3 CCDC85B NEDD4L
XBP1 MRPL43 SBF2 TWNK IGF2BP1 TONSL-AS1 MIR6821 FIBP ERCC1 FASN TMUB1 ZNF512B HSP90AB1 GABARAP RNU2-4P H2AC14 FASTK TM4SF1-AS1 H2BC14 TM4SF1 WDR74 RNU2-2 REXO1 C20orf204 APOA1-AS
PHF23 APOA4 CUEDC2 SNORA64 AIFM3 RPS2 MIR6893 KCNQ1OT1 SNHG9 NHERF1 MIR3615 VSNL1 SNORA10 TRIM47 LINC00910 H4C12 MIR6750 SNORA78 MMD H3C10 AGAP3 COX19 C2orf72 CD151 FLAD1
LRR1 RPS29 SNORA52 RNA5SP84 RNF151 MED29 ELP5 DPAGT1 PAF1 CTDNEP1 HES7 PPP1R14B PLCB3 CARHSP1 MIR146B CDKN1B ADAMTS4 BCAR1 MIR4728 APOA1 TOX3 MIR4258 PIDD1 PLTP RPLP2
H2AC13 NDUFB10 MIEN1 COBLL1 CNN2 SAMD10 H2BC13 IRF2BP1 CKS1B BCL6 PCYT2 ATAD3C RPS25 SHC1 KLF6 TRIM65 TRIM29 TRAPPC4 SLC50A1 PSMD1 RNU6-2 ITGB1-DT OAF TMEM259 HCG11
NDUFS2 CYP2W1 VPS28 PRPF6 GPR137 OGFR TBL3 ETFB OGFR-AS1 NOL3 SNORD118 CAPN10-DT CAPN10 MSL1 EFNA1 MIR1915HG LINC01273 RN7SL215P PSD MAP3K8 SIAH2-AS1 RPL3L MIR6749 DVL2 GREB1
RPL36AL RECQL4 MIR4647 MGAT2 TMEM107 ADAP1 H2BC15 NR2F6 MIR3153 SCYL1 LRRC14 AP1G2 FRMD8 CHD2 SYS1 ZNF48 HEXIM1 SIAH2 LBHD2 GRB7 TRIB1 SEPTIN1 MXRA8 MIR1915 H2AC15
HYOU1 RNU6-1137P CKS2 VPS11 SEPHS2 ZNF580 ZNF581 IGFBP1 CDKN1A CLDND2 MIR3175 TBX3 RNF181 HEXIM2 PPM1N PANDAR CCDC106 H3C4 ZNF784 USP39 DPM3 SYS1-DBNDD2 FKBP2 CTSW ZNF367
TMEM150A STX5 MTSS1 ABHD17A HSF4 APOLD1 FBXL15 NOXO1 GFER MIR608 PHLPP1 FOSL1 DHRS3 LENEP NFE2L2 SFXN3 PDZD7 AGPS MKLN1 PGAP3 LINC-PINT FCER1G CYGB H2AC7 ZNF771
ACTN4 DVL1 SNORD65 FCHSD2 H2BC7 RPS16 SECISBP2 RNU6-142P DCTPP1 ISG15 HES4 ABCB6 MRGBP POLR2L SUPT5H STK11 ZNF516 H4C4 NCOA4 ANXA2R LZTS3 SNORD49A ZNF516-DT CXXC5-AS1 ZNRF3
TSPAN4 SLC16A5 ALOXE3 ABCA7 RNF208 SNORD49B UCKL1 ARL4D TPX2 SLC35B2 BORCS6 LINC00184 CLDN7 AURKAIP1 ANKRD40 MYL11 MCRIP2 FNDC3B COL9A3 DCXR CYSRT1 SNHG29 SLC39A4 RNU6-236P SLC25A45
METTL26 TAF6 CNPY4 RTKN BAD ATG9A TBC1D10B ANKZF1 PLXNB1 AGFG2 ID3 RNU7-94P ANKMY1 TYSND1 SMAD3 RN7SL1 VDAC1 TMA7 SNHG16 CCDC51 MIR5787 TSKU SH2D6 SNORA80C MIR6737
PYGO2 HYAL1 CBX2 CAPG MBNL1-AS1 CREB3L4 PACSIN2 RNU6-502P DLGAP1-AS2 SPIRE2 SLC2A1 FOXA3 SLC2A1-DT CHKA SLC39A1 RIN1 RNF224 TRADD SNORD1C NKG7 VAMP5 SLC29A1 APOA2 ARHGEF40 MGAT4B
NDRG2 MATCAP1 NR1D1 GNAI2 CXXC5 DEPP1 FBXL8 MRPL38 SBNO2 LINC02482 SEMA4G NPB SQSTM1 ZNF213-AS1 CHPT1 MIR4651 ARHGAP17 SYMPK MIR3190 SLC38A3 CDS2 WDR90 CTSB PCNA PTP4A1
SLC34A3 HNMT DDIT4 CCDC163 MMACHC CABLES2 CDC42EP1 CRTC2 MIR6808 RNA5SP110 PSD2-AS1 FANCA ANP32A EFEMP2 WBP2 MINPP1 BBC3 SPESP1 C12orf57 RNU7-1 JMJD6 METTL23 PRCD TP53INP2 MCM7
MIR1908 PA2G4 BMP4 AP4M1 TMEM151A RTN2 SYNGR3 TEX19 UCKL1-AS1 SNORD1B RNPEPL1 ZBTB7B JADE2 ZNF865 LSM14B PTPN6 TRIB3 SAE1 FDFT1 H4C5 ATRIP TOMM40L MIR5580 MXRA7 HNRNPU
CDK5 HPCAL1 ZC3H4 SNORD1A MBLAC1 ERBB3 JTB DDIT4-AS1 PRRT2 PGPEP1 LSM4 YIF1A VEGFB HS1BP3-IT1 MNT TM7SF2 PAGR1 PTMS DEF8 SLC2A4RG GBA2 RGP1 BCKDK STK24-AS1 ZNF839
B4GALT3 C10orf95-AS1 RNF44 LIME1 HHEX LYZ ZNHIT2 SLC25A22 WFIKKN1 MIR6088 STK24 SOX12 EPAS1 UBC MLF2 CAHM QKI MVP LUC7L3 PPP1R3G REX1BD MYC MYMX H3C2 MAP1LC3B
H1-5 FIZ1 PDZD8 ZNF778 MIR5187 DIDO1 H2AC4 SESN2 GID8 FTL PIGU CP H2AC16 AURKB MAZ MRPS23 MIR5188 ZNF213 ATN1 PLEC RN7SL541P SLC4A2 PANO1 FADS1 C2orf68
MIR324 CHASERR SLC22A31 DNAJC4 NDOR1 TMEM59L TMEM203 BRMS1 H4C2 RPL41 PSME1 CRLF1 PIEZO1 ZNF524 C10orf95 RN7SL513P MRPL49 PDXP TRNP1 CASC11 SHANK2 FAU TPRN LINC02323 HMOX1
AP3D1 HYAL2 ANXA9 SLC2A4 DLGAP1-AS1 DOT1L TAS1R3 ZC3H10 KCNK4 FOXK2 ESYT1 CARD10 FITM1 CDHR2 LAMA5-AS1 SLC17A9 TUBB4B ARHGEF17 PRDX1 MIR6813 TGOLN2 LINC01342 RNU6-971P HS3ST3B1 IGF2BP2
KDM6B KMT2B LGR4 LAG3 LINC00324 LINC01303 AGT H3C11 SH3BP1 UBOX5 EMC9 ZNF217 FBXO31 STK16 GLB1L LINC01843 MFSD11 VKORC1 GSAP GNAT1 GSE1 MIR4309 DYNLT4 PLK3 LZTR1
SNAI3-AS1 H2AC17 H3C12 H2BC17 MVD FASTKD5 RNY4P36 H4C13 TEAD1 B4GAT1 THUMPD3-AS1 LINC01004 KMT2E MIR200CHG MIR106B KMT2E-AS1 SPG7 ATP2A2 CTDSP1 CDT1 BTBD19 ANKRD11 MIR93 SAR1A DLG4
TUSC2 SETD5 MIR25 MIR200C RALY-AS1 LINC02538 MIR636 RAB13 RNASE8 TRPT1 ATP5PD TESK2 PGP AIFM2 DNAAF2 TOB1 MIR141 CCDC57 TMEM230 H2BC3 CERS2 CPVL NUDT22 LINC00570 MIR7703
ENO2 RALY RNF43 BRICD5 ACTB SLC68A1 PPP1R15B TPGS1 DDI2 EXOC3L1 MSMP AP2S1 TECR H3C3 MBNL2 CS MIR6853 RNF126 SLC43A1 LRRC24 GDF15 CPSF1 MIR6791 SRSF2 PLCD3
TLN1 TOB1-AS1 PBXIP1 CREB3 MIR26B IL17RC CPTP INTS11 KAZALD1 KAT8 GPR108 GRIN3B H2BC6 H4C1 BAHCC1 BKGD TRIM8 TRIP10 MLST8 OAZ1 JSRP1 NFKBIE ZNF205 YWHAZ SNORD59A
ATP5F1B SQLE RELN LINC02139 SPHK1 CASKIN1 RBCK1 JUNB AMDHD2 ACBD4 ATG2A MADCAM1 TMEM72-AS1 C3 TEAD4 MINDY1 DLX1 PRUNE1 EIF4A1 GPR35 RNF31 C1orf159 RNA5SP192 MAGI3 GRK2
MYORG RNU6-882P SLC27A5 RASSF4 SNORA48 DEAF1 BEST4 TGFBR2 E4F1 PROC PKDCC PPP2R5B ATP6V0C ZCCHC3 TRIM52 MARCKS RNU7-26P ABCC2 ACADVL SERTAD1 ALYREF PAWR H2BC5 TRIM52-AS1 IL17RE
GDF9 UQCRQ CITED2 PSME2 SNORD68 RN7SL684P SIN3A ISL2 PPOX YBX2 RBP4 BAX HINFP SCARNA12 TCP11L2 H3C1 PLD1 SAP25 SLC38A1 WNK1 ANKRD13B DDX56 RPL13 NRSN2-AS1 DUSP28
TMEM88 NRSN2 RN7SL385P MIR6751 EIF5A RFFL CDK13 OCEL1 INAVA SNORD10 GIP IGFLR1 RGMB COPS6 ATG101 H2BC8 B3GNT9 RGMB-AS1 MIR5591 POLR2E ZNF775 ERBB2 ECI2 H2AC8 U2AF2
ASPH EMILIN1 MIR4470 GRK5-IT1 OST4 CEMP1 HDAC5 MIR4429 E2F4 SNORA67 MAP4K3 GRK5 MIR3178 VEGFA TMEM253 ANAPC11 TUT1 RGS19 MSRB1 H1-4 YAP1 DLX2 DENND4B NFATC3 CABLES1
RNU6-406P CD68 KLB DLX2-DT RNU6-758P PANK1 TLCD1 ITM2B MIR4257 SNORD38A LINC00677 OPRL1 PRSS53 CRKL LINC02487 AMD1 MIR3189 ZFHX2 MIR1229 PHB2 KLF9 TCF7L2 EMG1 RN7SL236P ADAMTSL4
DUS1L MIR4783 SNORD46 UNC13D C8orf82 NEK8 NRL PCBP1-AS1 PCSK4 REEP6 RNU6-131P ZFP36L2 ATP5IF1 AGRN ARHGAP18 HSD3B7 THTPA LEAP2 MIR2117 CYB5D1 BAZ2A ENAH MIR2117HG MYH9 RN7SL573P
PSENEN SNORD55 CASC3 MTA2 ZCCHC2 CYBA ADAM10 RN7SL416P CNPY2 GPS2 NDUFV2 SYNCRIP PARD6B U2AF1L4 TNFAIP2 TTC6 DBP MOK SHROOM1 DCAF11 FGF11 PGS1 RNU7-151P FOXA1 FGFRL1
SLC26A1 TMEM181 SENP3-EIF4A1 RN7SKP16 SLC12A4 RPS8 LINC01126 TEDC1 RNU7-179P LINC01730 COASY ZNF503 SENP3 RPS27 MPDU1 SNORD4B ZNF503-AS2 SIX4 FN3KRP HSD17B1 VASP MAFF ZNF487 CHRNB1 ABHD14A-ACY1
CFL1 JARID2 SNORD42A MIR6727 ZNRF3-AS1 SYVN1 PCBP4 PEDS1 ATXN1 NOL4L PRKCZ-AS1 CKAP4 SAMD1 RNU6-456P LINC01991 TMED4 PEDS1-UBE2V1 NCBP2 NCBP2AS2 STRN3 GAMT FSTL3 RARA LRRC23 LINC00963
YY1 BABAM1 RAB11B MRPL12 JARID2-AS1 WDR18 SNORD4A MIR4999 KHK SNORD32A MIR4740 APRT MIR5696 WDCP TMEM102 SPSB2 RAB11B-AS1 FKBP1B USP2 LGALS1 CIMIP2A GPX4 CATSPERZ ACAP3 USP2-AS1
SNORD33 IDUA PRDX2 AHDC1 CEND1 RNU6-370P GNG5 SLC25A10 SNORD34 DGKQ AP4S1 H1-1 MIR5684 C19orf67 RNU6-287P SNORD35A RPL13A MAFK IFT88 RN7SL693P SETD1A PUSL1 RHOT2 RN7SL685P H1-2
USP21 CRIP1 UBTF RNF149 SOCS3 RASSF1-AS1 SLC25A33 BEST1 DHX8 LINC01554 TMEM63B TRAF4 RN7SL380P MIR661 CHDH IL17RB TNFRSF12A ID2-AS1 RNU6-118P CLDN6 SPOPL S100A16 MSMB MKNK2 CNIH2
TGFB1 ITIH2 RN7SL749P GPR19 POR SERTAD3 SERINC5 MAMSTR DDRGK1 ACTR1A SLC25A19 CDK4 ROM1 RNU6-1315P RCOR2 SNORA40 ACY1 CCNL1 MRPL14 HROB ABHD14B ABHD14A DAZAP1 PPFIA3 SIK2
ARHGAP45 MARCHF9 CLDN9 C19orf73 SNORD42B EPHA2 EML3 RN7SL2 MYPOP PTMA CHD7 GDF7 SNRPD3 RN7SL126P NCBP2-AS1 TMEM91 CCDC117 TMEM52 MIR6782 ID2 DENND4A SRXN1 TSPAN14 GUCD1 TNFSF13
LIN37 SUFU CDK6 GIT1 PHYHIPL TENT5A ACSF2 RNU6-470P PAX8-AS1 GRB2 TMEM106A HMGA1 PRPSAP1 DNAJC8 BCAS4 PON2 TMEM126A SRC MIR3678 ABTB2 RN7SL473P PCBP1 FZD4 THOC6 RNU5E-6P
ZSCAN10 YEATS4 RPS11 STC2 FAM174B GLG1 RPL23A STAM-DT STAM DHCR24 HCFC1R1 SDC2 TPI1 MLX PLA2G6 NDUFS7 FOSL2 PARP16 MDS2 APOB SCLY OR1F1 MARCHF2 ARID3C IFI35
TUBA4B MIR6835 CAMK2N1 RNU6-938P MIR1244-1 RNU5B-1 NR1I3 SPR MIR6865 MIR3188 MIR6864 RGS14 RANBP3 ZBTB45 RPL27 NEURL2 CAMTA2 JUND MIR1304 CALML6 ESRRA ADGRG6 MINDY2 S100A14 CD2BP2
FN3K ATXN7L3 SNORA18 ECHS1 ARMC7 SNORD35B CD4 REPIN1 FAT1 NME1 THRB-AS1 C20orf96 NME1-NME2 PDPK1 LINC01348 MRPL58 MNAT1 TRAF7 SNORD5 RERE ANXA2 CYP27B1 ATP1A1 MIR639 SPAG7
RAB34 MIR3944 C19orf25 NUDT9 MIR6786 SIK3 ZNF579 THAP9 MIR4505 RNU6-887P SNHG19 APOA5 SLC20A2 LINC01816 THRB RN7SL525P WEE1 KCTD2 SIGMAR1 RN7SL600P DNAJB1 THAP11 TMEM80 PRMT2IP VPS25
TRIM28 SNORD60 THAP9-AS1 FADS2 LINC00671 HOXA-AS3 GREP1 HOXA4 RAMP2-AS1 DAG1 ECE1 ABHD15 ORAI3 SMIM19 GALT TECTB ASIC3 EEF1AKMT3 PPM1G RNU5A-1 SACK1D LTN1 TMEM258 NAT9 CCDC9
LIN7B RAD51AP2 DCTN3 SEC31A UNC93A SLC13A3 MIF4GD MYL12A LGALS2 SH3PXD2A FEN1 ZXDC SLC38A12 RN7SL811P RAB40B MIR611 LRRC25 EEF1G SOX15 TMEM151B CLK1 H3C6 TMPO E2F6 LINC02453
SNORA8 ZNF3 SEMA7A STPG3 BLMH TOMM70 RNU6-1337P NDUFA11 PRCC ZSCAN2 HNRNPLL METTL1 RNF170 RNA5SP130 CTSA RXRA CDK17 LNP1 HOOK3 NAGLU NAA50 RN7SL546P KIF22 TFB1M AP5S1
VMAC RNU6-362P LIN7A ACSS3 ING2 LINC01012 EEF2K MIR4469 RNASEH2A CLOCK DNAJB12 CRELD1 ZFAND2B GPS1 BSG TMPO-AS1 SNORA1 CDK2 FMNL2 BMPR1A ZNF598 SETD2 STX1B ACSL3 ADAM9
TM2D2 ATP6V1A RNA5SP383 ELL NPW CD164 C17orf58 MIR3605 EPS8L2 KIF9-AS1 NQO2 LINC01011 NHERF2 SUOX CNNM4 TP53I13 RN7SL809P RAMP2 TMEM212 MIR618 PACSIN3 RARA-AS1 HIF1A-AS1 PAOX FLNB
SPAG9 KIF5B AMFR
